# transcription regulator inhibitor activity

Organism: Aspergillus nidulans FGSC A4
Source: Gene Ontology annotations
Aspect: molecular function
Evidence codes: IBA biological aspect of ancestor

A molecular function regulator that inhibits the activity of a transcription regulator via direct binding and/or post-translational modification.

Genes annotated directly (2):
- ANIA_02893 (protein fhdA): enables, IBA
- ANIA_06308 (uncharacterized protein): enables, IBA

Identifier: GO:0140416
Parent terms: is a molecular function inhibitor activity
